Gene set: SKCO1 LARGE INTESTINE TenPx26
Species: Homo sapiens
Database: Enrichr library CCLE Proteomics 2020
Set type: proteins with high abundance in a cell line or tissue by mass spectrometry
Resource: https://portals.broadinstitute.org/ccle

Genes (907):
A1CF, AADAT, ABCA5, ABCB8, ABCC3, ABCC8, ABCD3, ABCD4, ABHD11, ABHD13, ABHD16A, ABHD17A, ABHD17B, ABHD17C, ABHD2, ABTB1, ABTB2, ACAA1, ACAA2, ACAD8, ACADVL, ACBD5, ACE, ACOT11, ACOT9,
ACOX1, ACP6, ACSL5, ACSS1, ACVR2A, ACY3, ADAM10, ADCK1, ADCK5, AFMID, AGPAT2, AGR2, AHCYL2, AIFM2, AJUBA, AK3, AKAP5, AKR1B10, AKR7A3, AKT1, ALDH1A1, ALDH1A2, ALDH1B1, ALDH2, ALDH3A1,
ALDH3A2, ALDH7A1, ALG11, ALG14, ALS2CL, AMACR, AMIGO2, AMPD3, ANG, ANKRD13B, ANKRD22, ANKRD31, ANKS6, ANO1, ANXA10, ANXA3, ANXA4, AOC1, AP1G2, AP4S1, APOA1, APOA4, APOC3, APOH, APOM,
APP, APPL2, APTX, AREL1, ARF5, ARHGAP12, ARHGAP26, ARHGAP8, ARHGEF10L, ARL1, ARL5B, ARMC10, ARMC7, ARMCX5, ARRB1, ARSD, ASB7, ASF1B, ASL, ASPHD2, ATF7IP2, ATP10A, ATP11A, ATP12A, ATP13A2,
ATP1A1, ATP1A2, ATP1A4, ATP1B1, ATP2C1, ATP5F1C, ATP5MF-PTCD1, ATP8A1, ATP8B1, ATP9A, AXIN1, B3GNT3, B4GALT1, BAG5, BCAS1, BCL2L14, BCL2L15, BCR, BFAR, BHLHE41, BHMT, BICDL1, BMERB1, BMP4, BMP7,
BTBD1, BTBD9, C18orf32, C8orf82, C9, C9orf72, CA13, CABIN1, CABLES1, CACNA1F, CALB1, CALML4, CANT1, CAPG, CAPN5, CAPN8, CCDC141, CCDC71L, CD180, CD55, CDC42BPA, CDC42BPB, CDC50A, CDCA7, CDH17,
CDK18, CDK5, CDR2L, CDX2, CEACAM5, CEMIP, CEMIP2, CFAP58, CHAC1, CHDH, CHGB, CKMT2, CLDN12, CLDN18, CLDN3, CLIC5, CLMN, CLOCK, CLP1, CMBL, CMTM4, CMTM7, CNIH1, CNNM2, CNNM4,
COCH, COG4, COLEC11, COMP, COP1, COQ3, COQ6, COQ8A, COX16, COX4I1, COX6C, COX7A2, COX7C, CPN1, CPS1, CPT2, CRACR2B, CRB3, CRIP1, CRYL1, CSNK1G1, CST1, CST3, CST4, CTAG2,
CTAGE1, CTDSPL, CTPS2, CTSE, CTSH, CTSS, CUL4A, CXADR, CXCL1, CYP2S1, CYSTM1, DACH1, DALRD3, DAP3, DAPK2, DDOST, DDX31, DENND11, DENND2D, DENND4C, DESI2, DGAT1, DHRS3, DHRS4, DHRS4L1,
DHRS7, DHRS7B, DHX32, DHX33, DHX40, DKK1, DLD, DLST, DNAH11, DNAJC10, DNAJC3, DNAJC30, DOCK4, DOCK6, DPAGT1, DPP10, DRAM2, DUS4L, DUSP4, ECHDC2, ECHDC3, EDAR, EFNB2, EML2, EML5,
ENC1, ENGASE, ENOSF1, EPCAM, EPHA1, EPHX4, EPS8L3, ERLIN2, ERN2, ERO1A, ESPL1, ESRRB, ETFRF1, ETHE1, ETS2, EXD2, EXOC6, EXOC7, EXT1, F10, F11R, F13A1, FAAH, FAM135A, FAM177A1,
FAM185A, FAR2, FARS2, FAT1, FBXL17, FBXL3, FDXR, FEZ2, FGD4, FGL1, FHL2, FLRT3, FOS, FOXA1, FOXP4, FRK, FSTL3, FSTL5, FUCA2, FUOM, FUT1, FXYD6, FYN, GALNT1, GALNT10,
GALNT11, GALNT12, GALNT6, GAREM1, GASK1B, GATA4, GATA6, GBA2, GBP6, GC, GCH1, GCNT1, GDF15, GDPD3, GFRA2, GFUS, GGH, GGT1, GJB2, GK5, GLI2, GLMP, GMDS, GNB1L, GNE,
GNPNAT1, GOLPH3L, GPA33, GPD1L, GPD2, GPHRB, GPM6A, GPR161, GPR39, GPRC5C, GPX2, GPX3, GRAMD1A, GRAP, GREB1, GSDMB, GSKIP, GSTK1, GSTT1, GSTT2, GTF2IRD1, GUCY2C, HABP2, HAL, HARS2,
HBD, HBZ, HDAC1, HDHD5, HEMK1, HEPH, HES1, HGD, HIBCH, HID1, HIRA, HMCN1, HMGCS2, HNF4A, HOMEZ, HOXB8, HPCAL4, HPDL, HS3ST1, HSD17B11, HSD17B12, HSD17B4, IBA57, ID1, IDH3G,
IFNGR1, IGF1R, IGFBP2, IGSF10, IL1RN, IMMP1L, IMMP2L, IMPACT, INPP5A, INSIG2, IPO4, IQGAP3, ITFG1, ITGB4, ITIH4, ITPR2, JAG1, JMJD8, JRK, KALRN, KCNK1, KCTD14, KDM4C, KHNYN, KIAA0319L,
KIAA1549, KIF1C, KLF3, KLF5, KLHDC10, KLHDC3, KLHL25, KLHL9, KLK10, KLK11, KLK7, KLK8, KRAS, KRT8, KYAT3, L2HGDH, LAIR1, LAMA3, LAMC2, LAMP1, LANCL2, LCK, LCLAT1, LFNG, LGALS3BP,
LGALS4, LGMN, LHFPL2, LIPH, LIPT1, LIPT2, LLGL2, LMBR1, LMTK2, LNX1, LPIN2, LRATD1, LRCH1, LRFN4, LRP10, LRP2, LRRC32, LURAP1L, LVRN, LXN, LY6D, LYZ, MAB21L4, MACC1, MACROD1,
MAGT1, MAN2C1, MAP4K3, MAP4K5, MARS2, MBD1, MBNL2, MBOAT1, MCCC2, MCF2L, MCU, MCUR1, MDFIC, MDH2, MDM2, ME1, ME2, MED12L, METRNL, MFAP3L, MFHAS1, MFSD6, MGAM, MGAT2, MGAT3,
MGAT5, MGST3, MIA2, MIA3, MICAL2, MICU2, MIPEP, MKNK2, MLEC, MLX, MNS1, MORC4, MPND, MRPS35, MSANTD2, MSLN, MST1R, MT-CO1, MT-CO2, MTERF4, MTHFS, MTMR7, MTRF1, MUC19, MUC20,
MUC5AC, MUC5B, MYC, MYH1, MYH14, MYNN, MYO15B, MYO1D, MYO5B, MYRF, NAA30, NADK2, NAPEPLD, NAPRT, NAT9, NAXD, NBEAL2, NDFIP1, NDFIP2, NEIL1, NIPSNAP1, NIPSNAP2, NKD1, NKD2, NLK,
NME6, NMNAT3, NMRK1, NOL4L, NOMO2, NOP9, NOS1AP, NOS3, NOSTRIN, NOTUM, NOX1, NOXA1, NPNT, NR4A1, NRDE2, NRIP1, NT5C, NTN1, NTRK2, NUDT2, OGFRL1, ORMDL3, OSBPL7, OVCA2, OVOL2,
PACS2, PADI2, PAPSS2, PARP12, PARS2, PAX3, PAXIP1, PCCA, PCCB, PCGF6, PCK2, PCOLCE2, PCSK5, PDCD6, PDE8A, PDE8B, PDGFD, PDIA4, PDSS1, PELI1, PER2, PEX1, PEX11B, PEX26, PEX6,
PFKFB2, PGAP3, PGM2L1, PGRMC1, PGS1, PHOX2B, PI3, PIGH, PIGO, PIGQ, PIGX, PIK3C2B, PIP4P1, PITX2, PIWIL1, PLA2G2A, PLAA, PLCD1, PLD1, PLEKHG1, PLEKHG3, PLEKHG5, PLEKHS1, PLG, PLK4,
PLPP2, PLPP6, PLXNA2, PLXNB1, POC1B-GALNT4, POF1B, POM121C, POMT1, PON2, POR, POSTN, PPARG, PPM1D, PPM1L, PPP1R1B, PPP1R9A, PRKACG, PROM1, PRORP, PROX1, PRR15, PRR5, PRSS22, PSAPL1, PSCA,
PSTPIP2, PTGR2, PTK6, PTP4A2, PTPRB, PTPRU, PTRH2, PUS7, PXDC1, QSOX1, RAB11A, RAB11B, RAB19, RAB20, RAB25, RAB27B, RAB36, RAB4A, RAB4B, RAB5A, RAB6A, RABL3, RAP2A, RAP2B, RAPGEF3,
RASAL1, RASIP1, RBM48, RBP2, RCC1L, RDH10, RDH11, REG4, RFK, RFNG, RFX3, RHBDF1, RHBDL2, RHOBTB3, RIN3, RIOX1, RIPOR2, RNF128, RNF141, RNF149, RNF170, RNF213, RNF216, RNF223, RNPEPL1,
RPN1, RPN2, RPP25, RPS6KA5, RUNDC1, S100A11, S100A6, SACK1E, SACK1H, SARAF, SATB1, SBNO2, SBSPON, SC5D, SCCPDH, SCP2, SCUBE2, SDCBP2, SDR39U1, SELENBP1, SELENOI, SELENOS, SEMA3B, SEMA3C, SEMA4G,
SEMA5A, SERAC1, SERINC5, SERPINC1, SERPIND1, SERPINE2, SERPINF2, SESN3, SETD6, SFXN3, SH3YL1, SHB, SIGMAR1, SINHCAF, SIPA1L1, SKOR1, SLC10A7, SLC12A2, SLC25A13, SLC25A19, SLC25A24, SLC25A29, SLC26A6, SLC27A2, SLC27A3,
SLC29A3, SLC30A7, SLC35A1, SLC35C1, SLC35D1, SLC37A1, SLC39A11, SLC44A4, SLC45A4, SLC75A1, SLC9D1, SLPI, SMAD2, SMCHD1, SMCR8, SMDT1, SMG6, SMOC1, SMPD2, SNED1, SNX7, SORL1, SOWAHC, SP7, SPATA20,
SPRTN, SPRYD4, SPTLC2, SPTLC3, SRD5A1, SRGAP3, SRI, SSBP1, SSH3, SSR4, ST18, ST3GAL4, ST6GALNAC1, ST7, STAMBPL1, STAP2, STARD10, STEAP2, STEAP4, STK38L, STRADB, STRIP2, STT3B, SUCLA2, SULT1B1,
SULT1E1, SULT2B1, SUPT3H, SUSD6, SVEP1, SYNGR2, SYNJ2BP, SYPL1, SYTL2, SYTL4, SYTL5, TARS2, TBC1D30, TBX3, TBXAS1, TC2N, TCAIM, TCF7L2, TCN1, TEC, TECPR1, TECPR2, TEN1, TESC, TEX15,
TGFBI, TGFBR2, THEM6, THRA, TIGD5, TINAGL1, TLCD1, TLL2, TLNRD1, TM9SF2, TMCO4, TMED2, TMEM129, TMEM135, TMEM147, TMEM177, TMEM185B, TMEM238, TMEM248, TMEM260, TMEM54, TMEM59, TMEM62, TMEM63A, TMEM94,
TMPRSS2, TMT1B, TMTC4, TMX1, TNFRSF11B, TNFRSF21, TNK1, TOM1L2, TP53I11, TRAF3, TRAF5, TRAPPC14, TRIM13, TRIM15, TRIM23, TRIM35, TRIM62, TRMT5, TRNT1, TSPAN1, TSPAN15, TSPAN6, TSPAN8, TTC19, TTC39B,
TVP23C, TWF1, TXNIP, TXNRD2, UBL3, UBXN8, UGT1A3, UGT2B11, UGT8, UNC13A, UNC13B, UNC13C, UNC13D, UQCC3, UQCRC1, UQCRC2, USH1C, USP12, USP35, USP54, VAC14, VAMP8, VASH1, VCPKMT, VDAC1,
VDR, VIL1, VILL, VKORC1L1, VTI1B, VTN, VWA2, VWA5B2, VWA8, WARS2, WDR4, WFS1, WNT11, XYLB, YARS2, YIPF2, ZBTB12, ZBTB18, ZBTB39, ZBTB8A, ZDHHC20, ZDHHC21, ZDHHC3, ZDHHC9, ZFYVE21,
ZKSCAN1, ZNF239, ZNF282, ZNF587B, ZNF687, ZNF703, ZNF746
